Set: cellular response to ionizing radiation (GO:0071479)
Species: Caenorhabditis elegans
Database: WormEnrichr library GO Biological Process GeneRIF
Set type: genes linked to the term through PubMed papers that mention both

Genes (26):
- abcf-3 (ABC transporter domain-containing protein)
- akt-1 (Serine/threonine-protein kinase akt-1)
- bec-1 (Beclin homolog)
- ced-13 (uncharacterized protein)
- ced-4 (Cell death protein 4)
- ced-9 (Apoptosis regulator ced-9)
- cep-1 (Transcription factor cep-1)
- cpr-4 (Cathepsin B-like cysteine proteinase 4)
- daf-16 (Forkhead box protein O)
- dlc-1 (Dynein light chain 1, cytoplasmic)
- fcd-2 (FANCD2)
- gcn-1 (TOG domain-containing protein)
- hpr-17 (uncharacterized protein)
- hsr-9 (Protein hsr-9)
- ing-3 (Inhibitor of growth protein)
- lem-3 (Ankyrin repeat and LEM domain-containing protein 1 homolog)
- let-7 (ncRNA)
- mpk-1 (Mitogen-activated protein kinase mpk-1)
- msh-4 (pseudo)
- parg-1 (Poly(ADP-ribose) glycohydrolase 1;poly(ADP-ribose) glycohydrolase)
- pch-2 (Putative pachytene checkpoint protein 2)
- rad-51 (DNA repair protein RAD51 homolog)
- rpn-6.1 (putative 26S proteasome regulatory subunit rpn-6.1)
- wrn-1 (ATP-dependent helicase wrn-1)
- zhp-3 (Zip homologous protein 3)
- ztf-8 (C2H2-type domain-containing protein)
